Relations of Homo sapiens PMEPA1 in curated interaction databases, through Pathway Commons

PMEPA1 interacts with ACP2 (BioGRID) [PMID 33961781]; AGO2 (BioGRID) [PMID 29955039]; AR (BioGRID) [PMID 18703514]; BPIFA1 (BioGRID) [PMID 33961781]; BPIFB1 (BioGRID) [PMID 33961781]; CAND1 (IntAct/BioGRID) [PMID 21145461]; CST4 (BioGRID) [PMID 33961781]; DCTN5 (BioGRID) [PMID 28218281]; DCTN6 (BioGRID) [PMID 28218281]; DDB1 (BioGRID) [PMID 31605013]; DHX9 (BioGRID) [PMID 31605013]; DMBT1 (BioGRID) [PMID 33961781]; EPN2 (IntAct/BioGRID) [PMID 32296183]; HGS (BioGRID) [PMID 28218281]; HMGB1 (BioGRID) [PMID 31605013]; HP (BioGRID) [PMID 33961781]; JCHAIN (BioGRID) [PMID 33961781]; LACRT (BioGRID) [PMID 33961781]; LATS1 (BioGRID) [PMID 31605013]; LCN1 (BioGRID) [PMID 33961781]; LTF (BioGRID) [PMID 33961781]; MTA2 (BioGRID) [PMID 31605013]; MYH9 (BioGRID) [PMID 31605013]; NEDD4 (BioGRID/HPRD) [PMID 12907594, 28218281, 29467225, 31605013, 33961781, 34638419]; NEDD4L (BioGRID) [PMID 33961781].
PMEPA1 interacts with OTUB2 (IntAct/BioGRID) [PMID 32296183]; PHLPP1 (BioGRID) [PMID 34638419]; PIGR (BioGRID) [PMID 33961781]; PPIA (BioGRID) [PMID 33961781]; PPIB (IntAct/BioGRID) [PMID 30021884, 33961781]; PPP3CA (BioGRID) [PMID 33961781]; PPP3CB (BioGRID) [PMID 33961781]; PPP3CC (BioGRID) [PMID 33961781]; PPP3R1 (BioGRID) [PMID 33961781]; PRR4 (BioGRID) [PMID 33961781]; PSMD10 (BioGRID) [PMID 33961781]; SCGB2A1 (BioGRID) [PMID 33961781]; SGTA (IntAct/BioGRID) [PMID 32296183]; STAM (BioGRID) [PMID 28218281]; STXBP4 (BioGRID) [PMID 33961781]; TGOLN2 (BioGRID) [PMID 35696571]; TRIM25 (BioGRID) [PMID 29117863]; UBASH3A (IntAct/BioGRID) [PMID 32296183]; UBQLN2 (IntAct/BioGRID) [PMID 32296183]; UBQLN4 (IntAct/BioGRID/HPRD) [PMID 16713569]; UBR2 (BioGRID) [PMID 33961781]; VDAC1 (BioGRID) [PMID 31605013]; ZG16B (BioGRID) [PMID 33961781].